GO term: regulation of synaptic activity
Species: Homo sapiens
Database: Gene Ontology annotations
Description: Any process that modulates the frequency, rate or extent of synaptic activity, the controlled release of neurotransmitters into the synaptic cleft and their subsequent detection by a postsynaptic cell.
Identifier: GO:0060025
Parent terms: is a modulation of chemical synaptic transmission; part of regulation of synapse structure or activity
Aspect: biological process
Evidence codes: IEA electronic annotation; IGI genetic interaction; ISS sequence or structural similarity; NAS non-traceable author statement

Genes annotated directly (4):
- MEF2C (myocyte enhancer factor 2C): involved in, ISS
- RELN (reelin): involved in, NAS PMID:28887403
- STX1B (syntaxin 1B): involved in, ISS
- SYBU (syntabulin): involved in, IEA

Complexes and other annotated entities (2):
- Amyloid-beta protein 40/42 oligomeric complex: involved in, IGI with APP (occurs in hippocampal pyramidal neuron; occurs in excitatory synapse) PMID:17360908
- Reelin complex: involved in, NAS PMID:28887403
